# molybdenum ion binding

Organism: Pseudomonas aeruginosa PAO1
Source: Gene Ontology annotations
Aspect: molecular function
Evidence codes: IBA biological aspect of ancestor; IEA electronic annotation

Binding to a molybdenum ion (Mo).

Genes annotated directly (2):
- napA (nitrate reductase catalytic subunit): enables, IEA; IBA
- PA0487 (molybdenum transport regulator): enables, IEA; IBA

Genes annotated directly: enables, IEA (7):
- PA0529 (hypothetical protein)
- PA2229 (hypothetical protein)
- PA3022 (hypothetical protein)
- PA4536 (hypothetical protein)
- PA4875 (pseudo)
- PA5181 (oxidoreductase)
- xdhB (xanthine dehydrogenase)

Identifier: GO:0030151
Synonyms: Mo ion binding; molybdenum binding
Parent terms: is a transition metal ion binding
